Set: TG(22:4(7Z,10Z,13Z,16Z)/18:3(9Z,12Z,15Z)/22:5(4Z,7Z,10Z,13Z,16Z))
Species: Homo sapiens
Database: Harmonizome dataset HMDB Metabolites of Enzymes
Link: http://www.hmdb.ca/metabolites/HMDB54848
Set type: metabolite
Association: protein-metabolite associations by manual literature curation
Measurement: association by literature curation

Genes (34):
APOA1, APOA4, APOA5, APOB, APOC3, APOE, CD36, CEL, CES1, CETP, CPT1A, CPT1B, CPT2, DGAT1, DGAT2, LIPA, LIPC, LIPE, LIPF, LIPG, LPL, MGLL, MOGAT1, MOGAT2, MOGAT3,
MTTP, P4HB, PLB1, PNLIP, PNLIPRP1, PNLIPRP2, PNPLA3, PNPLA4, SLC27A1
